Gene list: PMC4445818-13062 2015 58 MOESM2 ESM.xlsx-NSCL Adjacency Lists-Gene Symmbol For Protein B NHLH1
Species: Homo sapiens
Database: Enrichr library Rummagene transcription factors
Study: PMC4445818
Set type: gene sets mined from supplementary tables of open-access papers
Resource: https://rummagene.com/

Genes (854):
AATF, ABI1, ABL1, ACTA1, ACTR3B, ADAM12, ADAM15, ADAM17, ADAP1, ADRB2, AFAP1, AFDN, AGAP2, AHR, AKAP12, AKAP13, AKAP8, AKT1, AKTIP, ALK, ALOX5, ANKRD2, ANTKMT, ANXA2, ANXA2P2,
ANXA3, APAF1, APEX1, APPL1, APTX, AR, ARAF, AREG, ARF4, ARHGAP1, ARHGAP29, ARHGAP32, ARHGEF1, ARID3A, ARID3B, ARID4A, ARIH2, ARL3, ASCC2, ASS1, ATF2, ATF3, ATM, ATP1A1, ATP5F1C,
ATR, AURKA, AVPR1A, AXL, BABAM2, BAG1, BAG3, BAG6, BAK1, BARD1, BCAR1, BCL2, BCL2A1, BCL2L1, BCL2L2, BCL3, BCR, BIRC2, BIRC3, BIRC5, BIRC7, BIRC8, BLK, BLM, BLNK,
BRAF, BRCA1, BRCA2, BRCC3, BRD2, BRD8, BRF1, BTBD2, BTK, C1QBP, CABLES1, CABLES2, CAMLG, CAPNS1, CARM1, CASP1, CASP9, CAV1, CAV3, CBL, CBLB, CBLC, CBX1, CBX4, CBX5,
CCDC106, CCL18, CCL3, CCL3L1, CCL3L3, CCNA1, CCNA2, CCND2, CCND3, CCNDBP1, CCNG1, CCNH, CCNT2, CCT3, CCT5, CD22, CD28, CD3E, CD44, CD7, CD82, CD9, CDC14A, CDC14B, CDC14C,
CDC25A, CDC37, CDC42, CDH1, CDK2, CDK4, CDK6, CDK7, CDK9, CDKN1A, CDKN1B, CDKN1C, CDKN2A, CDKN2B, CDKN2C, CDKN2D, CEBPA, CEBPB, CEBPZ, CFLAR, CHD3, CHEK1, CHN2, CHUK, CLYBL,
CNKSR1, CNKSR2, CNOT7, COPS3, COPS5, COX17, CREB1, CREBBP, CREG1, CRK, CRKL, CSF1, CSF1R, CSF2RA, CSF2RB, CSF3R, CSK, CSNK2B, CTNNB1, CTNND1, CTSL, CTSV, CUL1, CUX1, DAG1,
DBNL, DCC, DCN, DCTN1, DGKZ, DLG4, DNM1, DNMT1, DNMT3A, DNTTIP2, DOCK1, DOK1, DOK2, DRAP1, DRD3, DRD4, DTX1, DUSP1, DUSP16, DUSP22, DUSP3, DUSP4, DUSP5, DUSP6, DVL2,
DYRK1B, E2F1, E2F4, E4F1, EDF1, EEF1A1, EEF1A1P5, EEF2, EFEMP1, EFEMP2, EGF, EGFR, EGR1, EID1, EIF2AK2, EIF2S2, ELK1, ELL, ENC1, EP300, EPB42, EPHA2, EPHA3, EPHA8, EPHB1,
EPOR, EPPK1, EPS15, EPS8, EPS8L1, EPS8L2, ERAS, ERBB2, ERBB3, ERBB4, ERBIN, ERCC2, ERCC3, ERCC6, EREG, ERH, ESR1, ETV1, ETV6, EWSR1, EXOSC8, EZR, FANCA, FASLG, FCGR2A,
FER, FES, FGFR1, FGFR2, FGFR3, FHL2, FKBP2, FLT1, FLT3, FLT4, FNBP1, FRK, FRS2, FSCN1, FUS, FXYD6, FXYD6P3, FYN, GAB1, GAB2, GAB3, GAB4, GABRA1, GABRA4, GABRB3,
GADD45A, GADD45G, GATA4, GEMIN4, GHR, GIT1, GJA1, GMFB, GNA13, GNAQ, GNG4, GNL3, GORASP2, GPS2, GPSM2, GRAP, GRAP2, GRAPL, GRB10, GRB14, GRB2, GRB7, GRIA4, GRK2, GRM7,
GSK3B, GSN, GSTM4, GTF2H1, GTF2I, HABP4, HAND1, HAND2, HBEGF, HBP1, HCST, HDAC1, HDAC2, HDAC3, HDAC4, HGS, HIF1A, HIPK1, HIPK2, HIPK3, HMGB1, HNF4A, HNRNPC, HNRNPCL1, HNRNPCL2,
HNRNPCL4, HRAS, HSP90AA1, HSP90AA4P, HSP90AB1, HSP90AB3P, HSP90B1, HSP90B2P, HSPA4, HSPA8, HSPA9, HSPB1, HTT, IER3, IFNAR1, IGF1R, IGFBP3, IKZF3, IL1R1, IL2RB, IL6ST, ILK, IMPDH2, ING1, ING4,
ING5, INPP5D, INPPL1, INSR, IQGAP1, IRAK1, IRS1, IRS2, IRS4, ITGA2B, ITGB1, ITGB3BP, ITK, ITSN1, JAK1, JAK2, JUN, JUP, KAT2B, KAT7, KDR, KHDRBS1, KIT, KLF5, KLHL12,
KMT5A, KPNB1, KRAS, KRT10, KRT17, KRT18, KRT7, KRT8, KSR2, LAMA4, LAMTOR3, LAT, LAT2, LAX1, LCK, LCP2, LGALS1, LIN9, LMNA, LMNB1, LRPAP1, LRSAM1, LY6G6F, LYN, MAD2L1BP,
MAGEB18, MAP1B, MAP1S, MAP2, MAP2K3, MAP2K4, MAP3K1, MAP3K11, MAP3K14, MAP3K4, MAP3K5, MAP3K8, MAP4K1, MAPK1, MAPK10, MAPK14, MAPK3, MAPK7, MAPK8, MAPK8IP1, MAPK8IP3, MAPK9, MAPKAP1, MAPKAPK2, MCL1,
MCM7, MDC1, MDM2, MDM4, MED1, MED17, MED24, MED28, MET, MGA, MGMT, MKNK1, MKNK2, MNAT1, MNDA, MORF4L1, MORF4L2, MPHOSPH6, MRAS, MRFAP1, MRFAP1L1, MST1R, MTA1, MTA2, MTCP1,
MUC1, MYBL2, MYOD1, NAIP, NCAM1, NCF1, NCF1B, NCF1C, NCK1, NCK2, NCKIPSD, NCOA1, NCOA2, NCOA3, NCOA6, NDN, NEDD8, NEK2, NELFCD, NEU3, NEUROD1, NF1, NFIX, NFKB1, NFKBIA,
NFKBIB, NHERF1, NHERF2, NLRP1, NOD1, NOTCH1, NPAS2, NPDC1, NR0B2, NR1H2, NR1H3, NR1H4, NR1I3, NR3C1, NR4A1, NR4A2, NRBF2, NRG1, NRIP1, NSMCE3, NTRK1, NTRK2, NTRK3, NUCLEOLIN, OCRL,
OGG1, OIP5, PA2G4, PAFAH1B3, PAG1, PAK1, PARP1, PAX6, PBK, PCDHA4, PCNA, PDE6D, PDE6G, PDGFA, PDGFRA, PDGFRB, PDLIM5, PEA15, PEBP1, PEBP4, PECAM1, PELP1, PHB1, PHKA2, PIAS1,
PICALM, PICK1, PIK3C2B, PIK3CA, PIK3CB, PIK3CD, PIK3CG, PIM2, PIN1, PKIB, PKN1, PKN2, PLAGL1, PLCE1, PLD1, PLD2, PLEC, PLEKHA8, PLEKHA8P1, PLK3, PLSCR1, PLXNA1, PLXNB1, PML, POLA1,
POU2F1, PPA1, PPARA, PPARG, PPARGC1A, PPM1B, PPP1R13L, PPP1R9B, PPP2CA, PRDM2, PRKACA, PRKAR1A, PRKCA, PRKCB, PRKCD, PRKCE, PRKCI, PRKCQ, PRKCZ, PRKD1, PRKDC, PRKG1, PRKRA, PRMT1, PRPF6,
PRRC2A, PRSS23, PSMC3, PSMD11, PSME3, PTEN, PTGS2, PTK2, PTK2B, PTK6, PTPN1, PTPN11, PTPN12, PTPN22, PTPN5, PTPN6, PTPN7, PTPRA, PTPRE, PTPRJ, PTPRR, PTTG1, PTTG2, PTTG3P, PURA,
PXN, PYHIN1, RAB4A, RABGGTB, RACGAP1, RACK1, RAD51, RAF1, RALGDS, RALGPS1, RAP1A, RAP1GAP, RAP1GDS1, RAP2A, RAPGEF1, RARA, RASA1, RASD2, RASGRF1, RASGRP3, RASIP1, RASSF1, RASSF2, RB1, RBBP4,
RBBP5, RBBP7, RBBP8, RBBP9, RBL1, RBL2, RBX1, RCHY1, RELA, REPS2, RET, RFC1, RGL2, RGS16, RGS2, RHEB, RHOA, RICTOR, RIN1, RING1, RIPK1, RIPK4, RIT2, RNF8, RPA1,
RPL11, RPRM, RPS6KA1, RPS6KA2, RPS6KA3, RPS6KA4, RPS6KA5, RPS6KB1, RRAS, RRAS2, RRM2, RRM2B, RYBP, S100A10, S100A4, S100A8, S100B, SAT1, SELE, SELL, SERPINB2, SERPINB9, SERTAD1, SETDB1, SFN,
SGK1, SGSM2, SH2B1, SH2B3, SH3BGRL, SH3BP2, SH3KBP1, SH3RF1, SHB, SHC1, SHC3, SHKBP1, SHOC2, SKAP1, SKP2, SLC1A1, SMAD2, SMAD3, SMAD4, SMAD7, SMARCA4, SMARCB1, SMARCC1, SMC1A, SMC3,
SMN1, SMN2, SNAPC1, SNAPC3, SNCA, SNCG, SNRPE, SNRPN, SNTA1, SNURF, SNW1, SNX1, SNX2, SNX4, SNX6, SOCS1, SOCS3, SORBS3, SOS1, SOS2, SP1, SP2, SP3, SP4, SPIB,
SPOP, SPRY2, SPRY4, SRC, SREBF2, SRF, STAT1, STAT3, STAT5A, STAT5B, STK11, STUB1, STX5, SULT1E1, SUMO1, SUV39H1, SYK, SYN1, SYNCRIP, SYP, TADA3, TAF1, TAF1A, TAF1B, TAF1C,
TAF1L, TAF9, TBP, TCL1A, TCL1B, TDG, TEAD3, TEC, TEP1, TERT, TFAP2A, TFAP2B, TFAP2C, TFDP1, TFDP2, TFDP3, TFE3, TGFBR1, TGM2, TH, THAP12, THEM4, THOC1, THRA, THRB,
TIAM1, TIMM44, TJP1, TK1, TLN1, TMPO, TMPRSS3, TNFRSF1A, TNIP1, TNK1, TNK2, TOB1, TOM1L1, TOP1, TOP2A, TOP2B, TOPBP1, TOPORS, TP53BP1, TP53BP2, TP53INP1, TP53RK, TP73, TPR, TRAP1,
TRIB3, TRIM24, TRIP11, TRPM7, TRRAP, TSC1, TSC2, TSC22D3, TSG101, TTC1, TUB, TUBA1B, TUBB, TUBG1, TYRO3, UBC, UBE2A, UBE2I, UBQLN4, UBR5, UBTF, USP4, USP6NL, USP7, USP8,
VAV1, VAV2, VAV3, VDAC1, VDR, VRK1, VTA1, VTN, WAS, WASL, WDR33, WNK1, WRN, WT1, WWOX, XIAP, XRCC1, YBX1, YWHAB, YWHAE, YWHAG, YWHAH, YWHAQ, YWHAZ, ZAP70,
ZCCHC10, ZMIZ1, ZNF148, ZNF24
